Organism: Mus musculus
Source: UniBind robust binding sites (part 1 of 3)
Method: ChIP-seq peaks with a well-placed motif match, within 1000 bases of a transcription start site; from most of the collection's experiments

Genes with a site, most supported first (8159):
Top3a, Smcr8, Fzd2, Max, Tfap2a, Zcrb1, Pphln1, Myrf, Stau1, Lsm14b, Pafah2, Usp48, 9430015G10Rik, Eif2b4, Snx17, Hsph1, Tmem43, Lrig1, Gsk3a, Fbxo27, Gm26920, Zfp566, Nr2f2, Fbxl19, Pcm1,
Thap11, Banp, Gm27011, Nprl2, Cyb561d2, Ifrd2, Gm16343, Azi2, Pgk1, Xkr4, Mrpl15, Lypla1, Gm37988, Tcea1, Atp6v1h, Npbwr1, Alkal1, Pcmtd1, ENSMUSG00000097797, Rrs1, Adhfe1, Mybl1, Vcpip1, Gm39590, Sgk3,
Tcf24, ENSMUSG00000104025, Cops5, Cspp1, Arfgef1, Prex2, Slco5a1, Ncoa2, Tram1, Eya1, Kcnb2, Terf1, Rpl7, Rdh10, Stau2, Ube2w, Gm38342, Ly96, Paqr8, Tram2, Gm28287, Kcnq5, ENSMUSG00000102766, Ogfrl1, Smap1,
Col19a1, Phf3, Prim2, 1700001G17Rik, Rab23, Bag2, Zfp451, Amer3, ENSMUSG00000045815, Arhgef4, Smim39, Gm37127, Fam168b, Plekhb2, Hs6st1, Uggt1, Arid5a, Kansl3, Cnnm4, Cnnm3, Ankrd23, Ankrd39, Sema4c, ENSMUSG00000087589, Cox5b,
Tmem131, Mgat4a, ENSMUSG00000102650, Cracdl, Tsga10, Gm26805, Lipt1, Mrpl30, Mitd1, Eif5b, Txndc9, Rev1, Gm16151, Lonrf2, Gm37309, Npas2, Tbc1d8, Cnot11, Rnf149, Map4k4, Slc9a2, ENSMUSG00000053640, ENSMUSG00000041878, Tgfbrap1, AI597479,
Fhl2, Uxs1, Tpp2, Tex30, Bivm, Ercc5, Nabp1, Mfsd6, Hibch, Ormdl1, Pms1, Gm28778, Asnsd1, Gm28551, Asdurf, Stk17b, Hecw2, Ankrd44, Sf3b1, Mob4, Mars2, Boll, Plcl1, Satb2, ENSMUSG00000087022,
Sgo2a, Aox1, Bzw1, Clk1, Ppil3, Nif3l1, Ndufb3, Hycc2, Cflar, Casp8, Stradb, Trak2, Fzd7, Nop58, Ica1l, Nbeal1, Cyp20a1, Abi2, Pard3b, Klf7, Gm28981, Creb1, ENSMUSG00000102140, Idh1, Pikfyve,
Ikzf2, Bard1, Atic, ENSMUSG00000094655, ENSMUSG00000093956, Marchf4, Igfbp2, Igfbp5, Tns1, Arpc2, Aamp, Pnkd, Gm29358, Tmbim1, Ctdsp1, Cnot9, Usp37, Zfp142, Bcs1l, Rnf25, Stk36, Prkag3, Wnt6, Cdk5r2, Cnppd1,
Retreg2, Abcb6, Tuba4a, A630095N17Rik, Dnajb2, Des, Speg, Chpf, Tmem198, Obsl1, Stk11ip, Slc4a3, Epha4, Gm28386, Rnf228, Mrpl44, 2310015K22Rik, Cul3, Irs1, ENSMUSG00000065055, Sphkap, Dner, Mir5126, Trip12, Fbxo36,
Cab39, Spata3, 2810459M11Rik, B3gnt7, Gm28626, Nucleolin, ENSMUSG00000073627, Ptma, Ecel1, Eif4e2, Atg16l1, Usp40, Arl4c, Sh3bp4, Agap1, Gbx2, Cops8, Lrrfip1, Ramp1, Ube2f, Erfe, Ilkap, ENSMUSG00000100253, Per2, Hdac4,
Ndufa10, Cops9, Gpc1, ENSMUSG00000101995, Capn10, Hdlbp, Septin2, Sept2, Farp2, Bok, Thap4, Atg4b, Ing5, D2hgdh, Macir, Ppip5k2, Gin1, Pam, Rnf152, Gm17634, Tnfrsf11a, Gm37779, Zcchc2, Gm7160, Bcl2,
Vps4b, Serpinb8, Dsel, Tsn, Clasp1, Tfcp2l1, Inhbb, Epb41l5, Ptpn4, Dbi, Steap3, C1ql2, Insig2, Gm37174, Actr3, Slc35f5, Lypd1, Nckap5, Tmem163, Rab3gap1, Zranb3, R3hdm1, Ubxn4, Mcm6, Pfkfb2,
Gm29427, Srgap2, Nucks1, Elk4, Klhdc8a, Nuak2, Tmcc2, Dstyk, Lrrn2, Pik3c2b, Ppp1r15b, Gm26616, Plekha6, Atp2b4, Gm1627, Btg2, Cyb5r1, Adipor1, Klhl12, Gm37935, Rabif, Lgr6, Arl8a, Rnpep, Gm37333,
Nav1, ENSMUSG00000054412, Csrp1, Pkp1, Tmem9, Ascl5, Kif21b, Gm15850, Gpr25, Gm26781, Camsap2, Nr5a2, Dennd1b, Gm37045, Aspm, Cdc73, Uchl5, Ro60, Gm29170, Rgs2, Ivns1abp, ENSMUSG00000100954, Swt1, Trmt1l, Niban1,
Edem3, 2810414N06Rik, 1700025G04Rik, Rgl1, Apobec4, Gm28792, Arpc5, Lamc2, Lamc1, Shcbp1l, Dhx9, Gm29441, Gm9530, Ier5, Lhx4, Qsox1, Cep350, ENSMUSG00000102833, Tor1aip1, Tor1aip2, Cop1, 4930523C07Rik, ENSMUSG00000104111, Mrps14, Cacybp,
4933417C20Rik, Rabgap1l, Rc3h1, Cenpl, Dars2, Prdx6, Suco, Prrc2c, Ntmt2, Kifap3, Scyl3, Mettl18, Firrm, Gm37184, Gm32569, Sft2d2, Gpr161, Dcaf6, Mpc2, Styxl2, Ildr2, ENSMUSG00000091393, Pogk, Fam78b, Gm16701,
Uck2, ENSMUSG00000102909, Tmco1, Uap1, Gm37748, Olfml2b, Atf6, ENSMUSG00000053925, ENSMUSG00000099119, Usp21, ENSMUSG00000103983, Dedd, Pfdn2, Nit1, Alyref2, ENSMUSG00000091993, ENSMUSG00000094668, Pex19, Dcaf8, Pea15a, Igsf8, Gm36937, ENSMUSG00000104351, Rgs7, Fh1,
Cep170, Sdccag8, Akt3, Adss2, Desi2, 4930527J03Rik, Cox20, ENSMUSG00000086350, Hnrnpu, Drc8, Kif26b, Ahctf1, ENSMUSG00000073486, Psen2, Gm31728, Stum, Parp1, Lin9, Acbd3, Gm38293, H3f3a, H3f3aos, Sde2, Tmem63a, Wdr26,
Lbr, Enah, Srp9, Trp53bp2, ENSMUSG00000073482, ENSMUSG00000102234, Capn2, Mia3, Mtarc2, Lyplal1, Tgfb2, Gm29491, Rrp15, ENSMUSG00000097784, Gpatch2, Ptpn14, Smyd2, Prox1, Gm28172, Prox1os, Angel2, Batf3, Atf3, D730003I15Rik, Nenf,
Pacc1, Ppp2r5a, ENSMUSG00000103114, Ints7, Dtl, Lpgat1, Nek2, Gm38037, Slc30a1, 1700034H15Rik, Rcor3, Gm10516, Gm37055, Hhat, A730013G03Rik, Utp25, A130010J15Rik, G0s2, A330023F24Rik, Gm16897, Gm37027, Cd46, Ppp1r14c, Plekhg1, Mthfd1l,
Zbtb2, Rmnd1, Dcph1, Syne1, ENSMUSG00000096553, Mtrf1l, Rgs17, Cnksr3, Lrp11, Pcmt1, Ginm1, B430219N15Rik, Ppil4, Ust, Sash1, Samd5, Rab32, Shprh, Epm2a, Utrn, B230208H11Rik, Plagl1, ENSMUSG00000098635, Fuca2, Adat2,
Pex3, Aig1, Hivep2, Gm40604, Cited2, Heca, Reps1, Nhsl1, Arfgef3, Gm32926, Perp, Ifngr1, Pex7, Map3k5, Map7, Myb, Sgk1, Raet1e, H60b, Tbpl1, LOC139637970, Stx7, Gm15271, Ccn2, Epb41l2,
L3mbtl3, Arhgap18, Ptprk, Echdc1, ENSMUSG00000110830, Rnf146, Gm30698, Trmt11, Hint3, Ncoa7, Hey2, Nkain2, Rwdd1, Tspyl1, Tspyl4, Hs3st5, Hdac2, Gm16364, Traf3ip2, Rev3l, Slc60a2b, ENSMUSG00000097890, Mfsd4b3-ps, Slc60a2a, Slc16a10,
Rpf2, Amd1, Wasf1, Fig4, Ak9, Mical1, Cd164, ENSMUSG00000090708, Cep57l1, Sesn1, Armc2, 1700016J18Rik, Afg1l, Snx3, Ostm1, Sec63, 9030612E09Rik, Sobp, Mtres1, Cd24a, Crybg1, ENSMUSG00000075162, Atg5, Prdm1, Prep,
Popdc3, Gm15934, Hace1, Nus1, Slc35f1, ENSMUSG00000112376, Mcm9, Gm47917, Hsf2, 4930467K11Rik, Serinc1, Pkib, Smpdl3a, Lims1, Ranbp2, Sh3rf3, ENSMUSG00000055958, Septin10, Sowahc, P4ha1, Mcu, ENSMUSG00000071280, Dnajb12, Ddit4, ENSMUSG00000077090,
Chst3, Slc29a3, Gm36750, Gm48074, Pald1, Eif4ebp2, Ppa1, Sar1a, ENSMUSG00000112581, Col13a1, Gm47919, Fam241b, Mir7662, Tspan15, Hk1, Hk1os, Ddx21, Gm47257, Ddx50, Stox1, Gm26479, Slc25a16, Atoh7, Herc4, ENSMUSG00000045391,
Dnajc12, Ctnna3, Nrbf2, Egr2, Ado, Zfp365, Rhobtb1, A930033H14Rik, Ank3, Ccdc6, Mrln, Slc16a9, Bicc1, Tfam, Ube2d1, Cisd1, Specc1l, Lrrc75b, Gstt1, Smarcb1, Mmp11, Chchd10, Gm867, Prmt2, Dip2a,
Pcbp3, Pofut2, Gm10941, Slx9, Pttg1ip, Sumo3, Gm49325, Ube2g2, Lrrc3, Gm22394, Trpm2, Cfap410, Aire, Icosl, Gatd3a, Pwp2, Trappc10, Agpat3, Gm47992, Mir7659, Rrp1, Cstb, Hacl2, Tektl1, Mier2,
Tpgs1, Cdc34, Bsg, Gm25794, Hcn2, Rnf126, Ptbp1, E130317F20Rik, Kiss1r, R3hdm4, Arid3a, Grin3b, ENSMUSG00000095615, Abca7, Gpx4, Sbno2, Cbarp, Atp5f1d, Cirbp, Fam174c, Pwwp3a, Gamt, Dazap1, Gm15122, Rps15,
Apc2, Pcsk4, Reep6, Adamtsl5, Mex3d, Mbd3, Tcf3, Onecut3, Atp8b3, Klf16, Mknk2, Mob3a, Izumo4, Ap3d1, Dot1l, Sf3a2, Plekhj1, Oaz1, Lingo3, Sppl2b, Lsm7, Lmnb2, Gadd45b, Gng7, Map2k2,
Zbtb7a, Pias4, Eef2, Dapk3, ENSMUSG00000053603, Nmrk2, Zfr2, Cactin, Tbxa2r, Mfsd12, Mir1191b, Nfic, Sirt6, Zfp938, Hcfc2, Chst11, Nopchap1, Washc4, Appl2, Gm37908, Ckap4, Tcp11l2, Tmem263, Abtb3, Rtcb,
Timp3, Syn3, Hsp90b1, Ttc41, ENSMUSG00000092686, Ascl1, Gm30073, Gnptab, Chpt1, Arl1, Gm4925, Gas2l3, Bltp3b, Ikbip, Apaf1, Slc25a3, Tmpo, Gm31592, Cdk17, Lta4h, Amdhd1, Ccdc38, Snrpf, 4933408J17Rik, Metap2,
Nr2c1, Ndufa12, Tmcc3, Cep83, Cep83os, Socs2, 5730420D15Rik, Ube2n, Nudt4, Gm47708, Cep290, Tmtc3, Tmtc2, Gm15663, Ccdc59, Mettl25, Pawr, Nav3, E2f7, Zdhhc17, Osbpl8, Nap1l1, Phlda1, 4933440J02Rik, Tbc1d15,
Zfc3h1, Lgr5, Kcnmb4, Kcnmb4os2, Rab3ip, ENSMUSG00000112627, ENSMUSG00000112242, Lrrc10, Cpsf6, Cpm, Mdm2, Nup107, Rap1b, Cand1, Grip1, ENSMUSG00000112716, Msrb3, ENSMUSG00000086522, Lemd3, Wif1, Tbc1d30, Gm48591, Rassf3, Gm50454, Xpot,
D930020B18Rik, Avpr1a, Ppm1h, Mir8104, Mirlet7i, ENSMUSG00000112237, Mon2, Usp15, ENSMUSG00000099088, Gm4129, Tafa2, Slc16a7, Gm47862, Gm30539, Gm47972, Tsfm, Mettl1, Eef1akmt3, Cdk4, Os9, B4galnt1, Pip4k2c, Kif5a, Dctn2, Mbd6,
ENSMUSG00000092593, Ddit3, ENSMUSG00000092384, LOC139637967, Gli1, R3hdm2, Lrp1, ENSMUSG00000040195, ENSMUSG00000087163, Zbtb39, Naca, Ptges3, Atp5f1b, ENSMUSG00000111947, Snord59a, Baz2a, Gls2, Gm23182, Coq10a, Rnf41, Smarcc2, Mir8105, Myl6b, Esyt1, Gm29585,
Pa2g4, Erbb3, Rab5b, Dgka, Tmem198b, Ormdl2, Sarnp, Gdf11, Rdh5, Bloc1s1, Itga7, Eif4enif1, Drg1, Patz1, Limk2, Rnf185, 8430429K09Rik, Pla2g3, Inpp5j, Selenom, Smtn, Morc2a, Tug1, Osbp2, 4921536K21Rik,
Dusp18, Slc35e4, Mtfp1, Rnf215, Sf3a1, Ccdc157, Tbc1d10a, Lif, Gm11958, Gm11032, Zmat5, Uqcr10, Nf2, Thoc5, Nefh, Ap1b1, Gm24958, ENSMUSG00000104880, Rasl10a, Gas2l1, Ewsr1, Rhbdd3, Kremen1, Znrf3, Xbp1,
Mrps24, Pgam2, Polm, Pold2, Ykt6, Camk2b, Ddx56, Tmed4, Ogdh, Zmiz2, Ppia, ENSMUSG00000086839, Purb, Snora9, Snhg15, Adcy1, Hus1, Gm11992, Sun3, Vwc2, Fignl1, Grb10, ENSMUSG00000086584, Cobl, Ppp3r1,
Etaa1, ENSMUSG00000086468, Meis1, Spred2, Actr2, Sertad2, Aftph, Peli1, Vps54, Ugp2, Gm12043, B3gnt2, Commd1, Commd1b, Cct4, Fam161a, Xpo1, Usp34, Sanbr, Rel, Bcl11a, Fancl, Ccdc85a, Ccdc88a, Prorsd1,
ENSMUSG00000085165, Rtn4, Eml6, Sptbn1, Gm8098, Psme4, Chac2, Stc2, Bod1, ENSMUSG00000085772, Nsg2, Rhbdf1, Nprl3, Ubtd2, Stk10, Fgf18, Ranbp17, Slit3, Pank3, Mat2b, Pttg1, Pwwp2a, Ttc1, Rnf145, Clint1,
Lsm11, Mgat1, Flt4, Cnot6, Gfpt2, Mapk9, Rnf130, Tbc1d9b, Gm26542, Ltc4s, Maml1, Canx, Hnrnph1, Adamts2, ENSMUSG00000085564, Grm6, Clk4, Msantd5l, Col23a1, Hnrnpab, Nhp2, Rmnd5b, N4bp3, D930048N14Rik, Sec24a,
Jade2, Skp1, Tcf7, Vdac1, Fstl4, Hspa4, Aff4, Uqcrq, Shroom1, Gm74490, Mir7671, Irf1, Slc22a5, Slc22a21, Slc22a4, Fnip1, Rapgef6, Cdc42se2, Hint1, Tnip1, Anxa6, Ccdc69, Slc36a1, Sparc, Atox1,
Galnt10, Sap30l, 2010001A14Rik, Larp1, Cnot8, Zfp692, Zfp672, ENSMUSG00000087347, Zfp39, ENSMUSG00000086063, Rnf187, Trim17, H2ac25, H2bc26, ENSMUSG00000106175, Trim11, 2310058D17Rik, ENSMUSG00000072902, Obscn, Guk1, 2310033P09Rik, ENSMUSG00000072898, Arf1, Wnt9a, Snap47,
Jmjd4, Mprip, Flcn, ENSMUSG00000087249, Cops3, Nt5m, Med9, Med9os, Rasd1, Rai1, 4930412M03Rik, Srebf1, Tom1l2, Drc3, Gid4, Atpaf2, Alkbh5, Llgl1, Flii, Mief2, Mir5100, Tmem11, Map2k3, Map2k3os, Kcnj12,
Usp22, Aldh3a2, Slc47a2, Epn2, Ulk2, Akap10, Specc1, Adora2b, Zswim7, Ttc19, Cenpv, Ubb, ENSMUSG00000087120, Lrrc75a, Mmgt2, Trim16, Tvp23b, ENSMUSG00000086677, Cox10, ENSMUSG00000087497, Myocd, Map2k4, Zkscan6, Dnah9, Gm12296,
Shisa6, Adprm, Sco1, Usp43, ENSMUSG00000055134, Stx8, Cfap52, C78197, Ntn1, Myh10, Ndel1, Ctc1, Borcs6, ENSMUSG00000072809, Snord118, Per1, 9130213A22Rik, Cntrob, Trappc1, Rnf227, Wrap53, Fxr2, Sox15, Eif4a1, Senp3,
Tnfsf13os, Polr2a, Chrnb1, Plscr3, Kctd11, Txndc17, 4933427D14Rik, Gm57849, Med31, 4930563E22Rik, Fbxo39, Spns2, Ube2g1, Zzef1, Cyb5d2, Cluh, Mnt, Mir6926, Tsr1, Sgsm2, Srr, Smg6, Rtn4rl1, Rpa1, Smyd4,
Mir22hg, Tlcd2, Rilp, Slc43a2, Mir3971, Pitpna, Inpp5k, Myo1c, Ywhae, Doc2b, Rph3al, Rflnb, Tlcd3a, Dbil5, Gemin4, Glod4, Mrm3, Nxn, Bhlha9, Ssh2, Coro6, Git1, Trp53i13, Abhd15, Nufip2,
Myo18a, Pipox, Sez6, Phf12, Dhrs13, Dhrs13os, Traf4, Tlcd1, Mir7653, Rab34, Supt6, Sdf2, Bltp2, Spag5, Aldoc, Slc46a1, Sarm1, Tmem97, Lyrm9, Ksr1, Wsb1, Nf1, Rab11fip4, Suz12, Crlf3,
Rnf135, Rhbdl3, Psmd11, Cdk5r1, Asic2, Cct6b, Zfp830, Lig3, Gm11423, Nle1, Pex12, Ddx52, Synrg, Dusp14, Tada2a, Aatf, Lhx1, Dhrs11, 4930502E09Rik, Ggnbp2, Tubd1, Rps6kb1, Vmp1, Ptrh2, Cltc,
Mmd, Hlf, Tom1l1, Spag9, Tob1, Wfikkn2, Ankrd40cl, Luc7l3, Cacna1g, Rsad1, Lrrc59, Xylt2, Gm11542, ENSMUSG00000089404, Sgca, Pdk2, Itga3, Dlx4, Dlx4os, Kat7, Gm11520, Spop, Nxph3, Zfp652, Zfp652os,
Phospho1, ENSMUSG00000085578, 4833417C18Rik, Ube2z, ENSMUSG00000078706, Nfe2l1, Sp2, Kpnb1, Npepps, Gm11592, Mrpl45, Arhgap23, ENSMUSG00000085586, ENSMUSG00000093004, Mllt6, Cisd3, Pcgf2, Lasp1, Fbxo47, Gm11630, Cacnb1, Gm11629, Rpl19, Fbxl20, Med1,
Cdk12, Ppp1r1b, Tcap, Pgap3, Erbb2, Ikzf3, Ormdl3, Gm12359, Casc3, Rapgefl1, Wipf2, Cdc6, Rara, Gjd3, Eif1, Hap1, Jup, Gm12348, P3h4, Klhl10, Nt5c3b, Odad4, Dhx58, Hspb9, Rab5c,
Hcrt, Ghdc, Stat5b, Stat5a, Stat3, Cavin1, Naglu, Retreg3, Tubg1, Plekhh3, Vps25, Rundc1, Gm27029, Ptges3l, Rpl27, Vat1, Rnd2, Dusp3, Cfap97d1, Mpp3, Pyy, Nags, ENSMUSG00000087339, Lsm12, Hdac5,
Mir8101, Atxn7l3, Ubtf, Grn, Ccdc43, Gjc1, Eftud2, Dnaaf19, Fam187a, C1ql1, Mir6931, Plcd3, Acbd4, Hexim1, Spata32, Map3k14, ENSMUSG00000078635, Plekhm1, Kansl1, ENSMUSG00000082706, Itgb3, Tlk2, ENSMUSG00000099681, Tanc2, Cyb561,
Gm9910, Ace, Taco1, ENSMUSG00000085255, Map3k3, Limd2, ENSMUSG00000075480, Ddx42, Ccdc47, Smarcd2, Prr29, Ern1, Tex2, Polg2, Ddx5, Smurf2, ENSMUSG00000099125, 1810010H24Rik, Pitpnc1, Gm11716, Mir7223, Axin2, Gna13, Gm11696, Amz2,
Arsg, Slc16a6, ENSMUSG00000086733, Prkar1a, Fam20a, Abca8b, Abca5, Sstr2, Gm11693, Mtnap1, Vcf1, Cdc42ep4, 4932435O22Rik, Rpl38, Ttyh2, Dnai2, Gprc5c, Nherf1, Fdxr, Fads6, Cdr2l, Kctd2, Atp5pd, Gga3, Mrps7,
Mif4gd, Slc25a19, Grb2, Tmem94, Tsen54, Caskin2, Llgl2, Erln, Wbp2, Trim47, Trim65, Fbf1, Acox1, Ten1, Srp68, Galr2, Exoc7, Rnf157, Prpsap1, Rpl36-ps1, Sphk1, Ube2o, Cygb, Prcd, St6galnac2,
Mxra7, Jmjd6, Mettl23, Srsf2, Mgat5b, Sec14l1, Septin9, Gm11729, Tnrc6c, Tmc8, Syngr2, Gm20708, Birc5, Socs3, Pgs1, Cyth1, Timp2, Cbx4, Gaa, Eif4a3, Card14, Sgsh, Slc26a11, Mir1932, Endov,
A930037H05Rik, Nptx1, Gm11762, Chmp6, Baiap2, Gm11767, Aatk, Cep131, Slc38a10, ENSMUSG00000085636, Bahcc1, Oxld1, Ccdc137, Hgs, Arl16, P4hb, Arhgdia, ENSMUSG00000102881, Alyref, Anapc11, Pcyt2, Sirt7, Mir6936, Mafg, Myadml2,
Myadml2os, ENSMUSG00000053613, Notum, Cenpx, Lrrc45, Rac3, Gps1, Rfng, Fasn, Slc16a3, Ogfod3, Hexd, Narf, Wdr45b, Fn3k, Tbcd, Metrnl, Rab10os, Rab10, Asxl2, 1110002L01Rik, Dtnb, Dnmt3a, Adcy3, Ncoa1,
Itsn2, Gm3625, Pfn4, Fam228b, Mfsd2b, Ubxn2a, Atad2b, Hs1bp3, Pum2, Sdc1, ENSMUSG00000096940, Laptm4a, Ttc32, Osr1, Smc6, Gen1, Rad51ap2, Cyria, Nbas, Lratd1, Trib2, ENSMUSG00000097580, Gm48607, Ntsr2, E2f6,
Rock2, Odc1, Gm22748, Iah1, Adam17, Gm49586, Gm19196, Grhl1, Klf11, Cys1, Rnf144a, Mir6538, Cmpk2, Sox11, Rnaseh1, Adi1, Pxdn, Sntg2, Tmem18, Lamb1, Cbll1, Gm29541, Slc26a4, Bcap29, Dus4l,
Cog5, Ccdc71l, Atxn7l1, Polr1f, Hdac9, Snx13, Crppa, ENSMUSG00000091007, Etv1, Lsmem1, Gm17056, Ifrd1, Gm7008, Mir1938, Dock4, Zfp277, Dnajb9, Mir5627, Pnpla8, Gm47096, Nrcam, Stxbp6, Nova1, Prkd1, Scfd1,
Coch, Hectd1, Heatr5a, Dtd2, Nubpl, Arhgap5, ENSMUSG00000064663, 1700031P21Rik, Egln3, Sptssa, Eapp, ENSMUSG00000096349, Cfl2, ENSMUSG00000113209, Nfkbia, Insm2, Mipol1, Prps1l3, Gemin2, Mia2, Fbxo33, Gm527, Klhl28, Togaram1, Prpf39,
Mis18bp1, Lrr1, Mgat2, Rpl36al, 9330151L19Rik, Gm49383, Dnaaf2, Pole2, Gm47545, Klhdc1, Klhdc2, Arf6, ENSMUSG00000052673, 5830428M24Rik, Sos2, Gm3086, Nin, Pygl, F730035M05Rik, Trim9, ENSMUSG00000112945, Frmd6, ENSMUSG00000113900, Arid4a, 3110056K07Rik,
Timm9, 2700049A03Rik, Daam1, Gpr135, L3hypdh, Dhrs7, Ppm1a, Six1, Six4, Mnat1, Trmt5, Slc38a6, D830013O20Rik, Cdc50b, Prkch, Hif1a, Snapc1, Sertad4b-ps, Wdr89, Sgpp1, Zbtb1, Zbtb25, Hspa2, 4930426I24Rik, Plekhg3,
Mir5135, Sptb, Rab15, Gm35041, Fut8, ENSMUSG00000112150, Pals1, Atp6v1d, Eif2s1, Plek2, Tmem229b, Vti1b, Rad51b, Zfyve26, ENSMUSG00000097729, Gm47767, Actn1, Gm30025, Dcaf5, Exd2, ENSMUSG00000112701, Erh, Slc39a9, Gm26796, Susd6,
Gm47941, Cox16, Med6, Pcnx1, Rgs6, Dpf3, Psen1, Numb, Riox1, Gm26571, Acot2, Acot6, Dnal1, ENSMUSG00000113776, Gm47447, Mideas, Ptgr2, Entpd5, Bbof1, Rnf113a2, Abcd4, Ltbp2, Ylpm1, Eif2b2, Mlh3,
Nek9, Tmed10, Gm47819, Jdp2, Gm47863, Flvcr2, Ttll5, Erg28, Ift43, Gpatch2l, Esrrb, Vash1, Irf2bpl, Cipc, Ahsa1, Vipas39, ENSMUSG00000106561, Ism2, Gm6190, Adck1, Gm5655, Tshr, Cep128, Gtf2a1, Flrt2,
Galc, Gm47439, Kcnk10, Zc3h14, Eml5, Ttc8, Gm47139, Foxn3, Gm26839, 1700064M15Rik, Efcab11, Tdp1, Gm10433, Gm48296, Calm1, Ttc7b, Ccdc88c, Ppp4r3a, D130020L05Rik, Trip11, ENSMUSG00000093579, Atxn3, Cpsf2, Ndufb1, Slc24a4,
Gm16339, Rin3, Golga5, Lyset, Moap1, Ubr7, Gm20604, Gon7, Gm28051, Btbd7, Asb2, Gm45777, Otub2, Gsc, ENSMUSG00000114826, Dicer1, Syne3, D430019H16Rik, Bdkrb2, Papola, Setd3, Ccnk, Ccdc85c, Hhipl1, ENSMUSG00000097847,
Evl, Gm16596, Gm47980, Ppp2r5c, Dync1h1, Gm35558, Hsp90aa1, Wdr20, Zfp839, Tecpr2, Cinp, Gm48405, Gm48630, Rcor1, Traf3, Cdc42bpb, ENSMUSG00000097081, Eif5, Mark3, 2810029C07Rik, Coa8, Bag5, Klc1, Zfyve21, Xrcc3,
Atp5mj, Rd3l, Mir203, A530016L24Rik, Tmem179, Inf2, Adss1, Siva1, Akt1, Zbtb42, ENSMUSG00000103898, Cep170b, Clba1, Cdca4, ENSMUSG00000113830, Jag2, Nudt14, Btbd6, Brf1, 9230104M06Rik, Pacs2, Esyt2, Gm48079, Ptprn2, Sp4,
Sp8, Itgb8, Gdi2, Asb13, ENSMUSG00000053499, Pitrm1, Pfkp, Idi1, Gm48574, Gtpbp4, Larp4b, Gm48871, Ryr2, Gm47322, Actn2, Lgals8, Edaradd, Ero1b, Lyst, B3galnt2, Tbce, Ggps1, Arid4b, Gm48503, Cdk13,
Rala, ENSMUSG00000113528, Epdr1, Elmo1, Trim27, Zkscan3, Nkapl, H2ac14-ps, ENSMUSG00000105238, H2bc14, Prss16, H2bc12, H2ac12, H4c8, Gm11335, H4c4, H1f4, H4c3, H3c3, H2bc3, H2ac5-ps, ENSMUSG00000106595, H4c1, H3c1, Ripor2,
Gmnn, BC005537, Acot13, Tdp2, D130043K22Rik, Mrs2, 2610307P16Rik, Sox4, Cdkal1, Irf4, A530084C06Rik, Foxf2, ENSMUSG00000098266, Foxc1, Gmds, ENSMUSG00000113965, Wrnip1, Serpinb1a, Serpinb6a, 1110046J04Rik, Nqo2, Tubb2a, Psmg4, Slc22a23, Pxdc1,
Gm15908, Prpf4b, ENSMUSG00000113170, Cdyl, Rpp40, Gm48746, Fars2, Lyrm4, Gm47732, Rreb1, Ssr1, Riok1, Cage1, Dsp, ENSMUSG00000103789, Snrnp48, Bmp6, Txndc5, Bloc1s5, Gm47400, Slc35b3, ENSMUSG00000096932, Gm47061, Gcnt2, ENSMUSG00000114662,
Nedd9, Gm26877, ENSMUSG00000100071, Hivep1, Gfod1, Sirt5, Nol7, Ranbp9, Mcur1, Gm33195, Mylip, Gmpr, 5033430I15Rik, Atxn1, Rbm24, Fam8a1, Nup153, Kif13a, Tpmt, Kdm1b, Dek, ENSMUSG00000114681, Rnf144b, A930002C04Rik, Id4,
A330033J07Rik, Zfp169, ENSMUSG00000053181, ENSMUSG00000097375, Ptpdc1, Fam120a, Wnk2, Card19, Bicd2, Ippk, Cenpp, Nol8, Iars1, Spin1, Nxnl2, Secisbp2, ENSMUSG00000092648, Sema4d, Gadd45g, Syk, ENSMUSG00000113737, Auh, Nfil3, Gm48623, ENSMUSG00000025867,
Simc1, Arl10, Higd2a, Nop16, Rnf44, Tspan17, Zfp346, Nsd1, Rab24, Lman2, Grk6, Mir6945, Pdlim7, Caml, Ddx46, B230219D22Rik, Txndc15, Pcbd2, Macroh2a1, Slc25a48, Fbxl21, Tgfbi, Smad5, ENSMUSG00000098328, ENSMUSG00000098614,
ENSMUSG00000098732, Hnrnpa0, Ubqln1, Gkap1, Kif27, Qng1, Hnrnpk, Rmi1, Ntrk2, ENSMUSG00000021557, ENSMUSG00000114526, Golm1, Isca1, ENSMUSG00000089875, Gas1, Gm48488, Dapk1, Gm47586, Gm47603, Gm47602, Fancc, Slc35d2, Zfp367, Gm47513, Habp4,
Cdc14b, 1810034E14Rik, Ctsl, Cdk20, ENSMUSG00000113696, Slc71a2, Zfp369, Uqcrb, Ramacl, Ptdss1, Mterf3, Zfp708, Zfp748, 9430065F17Rik, Tent4a, Ube2ql1, Ice1, Irx4, Clptm1l, Slc6a19, Slc12a7, Trip13, Brd9, Tppp, Gm15912,
Cep72, Slc9a3, Sdha, Ccdc127, Lrrc14b, Cast, Ell2, ENSMUSG00000114125, Glrx, Rhobtb3, Gpr150, Nr2f1, Adgrv1, Lysmd3, Mef2c, Ccnh, Rasa1, ENSMUSG00000089972, ENSMUSG00000089940, Vcan, Tmem167, Xrcc4, Rps23, Atg10, Zcchc9,
Msh3, Dhfr, Zfyve16, Cmya5, Tent2, Homer1, Jmy, Arsb, Gm47210, Scamp1, Gm48102, ENSMUSG00000114055, Ap3b1, Gm9776, Tbca, Wdr41, Aggf1, Polk, Cert1, Gm48133, Hexb, Enc1, Arhgef28, Ankra2, Utp15,
Tmem171, Tnpo1, Marveld2, Rad17, ENSMUSG00000052293, ENSMUSG00000078941, Kdg4, Slc30a5, Pik3r1, Mast4, Srek1, Erbin, Nln, Sgtb, Ppwd1, Cenpk, Rgs7bp, Ercc8, Ndufaf2, Depdc1b, ENSMUSG00000090358, Pde4d, Mir1904, Gpbp1, Mier3,
Gm15287, Gm15326, Ankrd55, Il6st, Plpp1, Mtrex, Dhx29, Mcidas, Mir449c, Cdc20b, Snx18, Fst, Gm47040, Mocs2, Pelo, Gm10734, Itga1, Gm49395, Isl1, Parp8, Hcn1, Nim1k, ENSMUSG00000114369, Zbtb35, ENSMUSG00000072723,
Gm26661, Flnb, Rpp14, Pxk, Pdhb, Kctd6, Ptprg, Cadps, Atxn7, Thoc7, Slc4a7, Lrrc3b, B230110C06Rik, Ngly1, Oxsm, Thrb, Nr1d2, Rpl15, Nkiras1, Ube2e2, Kcnk5, Dnajc9, Mrps16, Cfap70, Anxa7,
Ppp3cb, 1810062O18Rik, Chchd1, ENSMUSG00000097577, Zswim8, Plau, Ap3m1, Adk, Kat6b, Samd8, Gm23502, Comtd1, A430057M04Rik, Lrmda, Kcnma1, 4930519K11Rik, Dlg5, Polr3a, Rps24, ENSMUSG00000114232, Zmiz1, Gm47920, Zcchc24, Anxa11, Gm34059,
Slmap, Arf4, ENSMUSG00000090861, Pde12, ENSMUSG00000096052, Mir7672, Appl1, Arhgef3, Tasor, Wnt5a, ENSMUSG00000097002, Cacna2d3, Il17rb, Chdh, Dcp1a, Tkt, Prkcd, Sfmbt1, Stimate, Pbrm1, Gnl3, Uqcc5, Nt5dc2, Nisch, Tnnc1,
Bap1, Phf7, Capn7, Sh3bp5, ENSMUSG00000057606, Hacl1, Btd, Gm49387, Ankrd28, Galnt15, Ncoa4, Timm23, Parg, Ercc6, Drgx, 3425401B19Rik, Gm28651, ENSMUSG00000115523, Mapk8, Gm30556, Glud1, Shld2, Bmpr1a, Ldb3, Gm49012,
Gm49024, Wapl, ENSMUSG00000115007, Ccser2, Tspan14, Prxl2a, Gnpnat1, Fermt2, Gm49124, Gm15222, Cnih1, Gm48933, Gmfb, Samd4, Gch1, Wdhd1, Socs4, Gm49150, Lgals3, Fbxo34, Atg14, ENSMUSG00000115571, Ap5m1, Exoc5, Naa30,
Armh4, Tep1, Gm26782, Osgep, Apex1, Pip4p1, Gm49342, Pnp, ENSMUSG00000114985, Zfp219, Gm49086, Tox4, Rab2b, Mmp14, Lrp10, ENSMUSG00000115767, Cdh24, Gm17606, Acin1, 1700123O20Rik, Ppp1r3e, Pabpn1, Efs, ENSMUSG00000100162, Ap1g2,
Jph4, Gm23596, Carmil3, Pck2, Dcaf11, ENSMUSG00000053588, Fitm1, Emc9, Ipo4, Tm9sf1, Gm49747, Gm49299, Tinf2, Gm49067, Rabggta, Cbln3, Khnyn, Sdr39u1, Cpap, Mphosph8, Btf3-ps18, Pspc1, Gja3, Gjb2, Il17d,
Eef1akmt1, 1700039M10Rik, Xpo4, Lats2, Gm49361, Sap18, Mir3077, Zdhhc20, Micu2, ENSMUSG00000097303, Fgf9, Rcbtb1, Cab39l, Setdb2, Shisa2, ENSMUSG00000021983, Nup58, Mtmr6, Spata13, Tnfrsf19, ENSMUSG00000115627, Sacs, Sgcg, Kpna3, Trim13,
ENSMUSG00000102151, Dleu2, Gm37820, Fam124a, Wdfy2, Mir8098, Ctsb, Fdft1, Gm4151, Gm5463, Fam167a, Xkr6, ENSMUSG00000087652, Zfp395, Gm48449, Esco2, Ccdc25, Clu, Ephx2, Trim35, 1700001G11Rik, Dpysl2, Gm5464, Bnip3l, Ppp2r2a,
R3hcc1, Chmp7, Tnfrsf10b, Bin3, 9930012K11Rik, Slc39a14, Polr3d, Mir320, Phyhip, Bmp1, Lgi3, Nudt18, Fhip2b, Npm2, Xpo7, Fndc3a, Rcbtb2, Rb1, Itm2b, Esd, Lrch1, Rubcnl, Cog3, Tsc22d1, Serp2,
4930431P22Rik, Ccdc122, Lacc1, Enox1, Akap11, Dgkh, Vwa8, Rgcc, Naa16, Kbtbd7, Wbp4, Elf1, Gm9748, Pcdh17, Tdrd3, Dach1, Bora, Mzt1, Tbc1d4, Commd6, Uchl3, Gm49269, Lmo7, Mir5130, Kctd12,
Cln5, Mycbp2, Slain1, ENSMUSG00000093192, Spry2, Slitrk5, Mir17hg, Gpc5, Gpc6, Sox21, Sox21os1, Abcc4, Dnajc3, Farp1, Stk24, Dock9, Tm9sf2, ENSMUSG00000085615, Tmtc4, Selenop, Ghr, Fbxo4, Prkaa1, Ptger4, Dab2,
Rictor, Lifr, Gdnf, Nipbl, Slc1a3, Nadk2, Prlr, Dnajc21, Amacr, Npr3, Gm5144, Zfr, Mtmr12, Golph3, 1810049J17Rik, Drosha, 6030458C11Rik, Cdh6, Gm48996, Retreg1, Mir7212, Marchf11, Fbxl7, ENSMUSG00000115543, Mir7117,
Otulinl, ENSMUSG00000115641, Trio, Ctnnd2, Dap, Ankrd33b, Gm49300, Marchf6, Cct5, Atpsckmt, Gm32618, Tspyl5, Mtdh, Laptm4b, Matn2, Rpl30, ENSMUSG00000115685, Nipal2, Kcns2, ENSMUSG00000115811, Ankrd46, Pabpc1, Ywhaz, Gm34529, Ncald,
Rrm2b, ENSMUSG00000115249, Ubr5, Gm49312, Klf10, Azin1, Gm49077, Gm45924, Fzd6, ENSMUSG00000097875, Slc25a32, Dcaf13, Rims2, Lrp12, Zfpm2, Oxr1, ENSMUSG00000097232, Eny2, Nudcd1, Sybu, Eif3h, Aard, Ext1, Gm26684, Taf2,
Sntb1, Zhx2, Sack1a, 9130401M01Rik, Atad2, Fbxo32, Gm15943, Fam91a1, Tmem65, Rnf139, Gm49356, Ndufb9, Tatdn1, Mtss1, Sqle, Gm19510, Myc, Cyrib, Asap1, Adcy8, Kcnq3, Gm27242, Phf20l1, Ccn4, Ndrg1,
ENSMUSG00000091412, ENSMUSG00000116289, St3gal1, ENSMUSG00000093387, Khdrbs3, Chrac1, Ago2, Dennd3, ENSMUSG00000099958, Ptp4a3, Mroh5, Adgrb1, Arc, Gm28976, Them6, Lypd2, Zfp41, ENSMUSG00000099034, Mafa, Eef1d, Tigd5, Gfus, Ccdc166, Scrib, Puf60,
Plec, Smpd5, Gpaa1, Hgh1, Mroh1, Scx, Dgat1, Cpsf1, Gpt, Lrrc24, Arhgap39, Zfp251, Zfp7, Gm49527, Commd5, Zfp647, Gm49540, Mb, Rbfox2, ENSMUSG00000116413, Myh9, Foxred2, Eif3d, Ift27, Gm49694,
Pvalb, Gm26329, Rac2, Card10, Cdc42ep1, ENSMUSG00000084864, Pdxp, Lgals1, Triobp, H1f0, Gm49544, Gcat, Micall1, Polr2f, 1700088E04Rik, Pla2g6, Tmem184b, Csnk1e, Kdelr3, Josd1, Sun2, Gm16576, Dnal4, Nptxr, ENSMUSG00000116125,
Pdgfb, Rpl3, ENSMUSG00000105167, Tab1, Mief1, Atf4, Rps19bp1, Cacna1i, Tnrc6b, Gm49512, Sgsm3, Mrtfa, 4930483J18Rik, Slc25a17, Rbx1, Ep300, ENSMUSG00000080527, ENSMUSG00000103520, Tef, Aco2, Phf5a, Csdc2, Pmm1, Ccdc134, Srebf2,
Gm49502, Shisa8, Septin3, Ndufa6, Gm20324, Mir3080, Serhl, Rrp7a, Cyb5r3, Arfgap3, Bik, Ttll12, Pnpla3, Mir6392, Parvb, Phf21b, Nup50, 5031439G07Rik, Siral2, Fbln1, Atxn10, Wnt7b, Gm49539, Lncppara, Ppara,
Cdpf1, Pkdrej, Gramd4, Cerk, ENSMUSG00000086424, Tbc1d22a, Tafa5, Brd1, Zbed4, Creld2, Alg12, ENSMUSG00000093831, ENSMUSG00000093394, Gm23737, Panx2, 1810021B22Rik, Trabd, Selenoo, Plxnb2, Dennd6b, Ppp6r2, Sbf1, Sco2, Cpt1b, Chkb

Transcription factor: Tbx3 (T-box 3)
